# calcium signaling pathway via the calcium-sensing receptor

Organism: Rattus norvegicus
Source: Rat Genome Database Pathway Ontology annotations
Evidence codes: IDA direct assay; IMP mutant phenotype; ISO sequence orthology

Calcium signaling through the calcium-sensing receptor inhibits the secretion of parathyroid hormone in the parathyroid glands and controls calcium absorption and water balance in the kidneys. Calcium is considered the main physiological agonist but other cations and various agonists can activate the receptor. The G protein coupled receptor (GPCR) is believed to engage several types of Galpha proteins and to have many other interacting partners. The pathway leads to activation of MAPK cascades, particularly the one mediated by Erk1/2. Casr signaling is cell specific; many of its molecular details are not fully understood. Many mutations, both inactivating and activating the receptor, have been identified.

Genes annotated directly (12):
- Arrb1 (arrestin, beta 1): IMP PMID:22192592; ISO PMID:15637145
- Arrb2 (arrestin, beta 2): IMP PMID:22192592; ISO PMID:15637145
- Casr (calcium-sensing receptor): IDA PMID:15637145; IMP PMID:12239094; IMP PMID:22192592
- Flna (filamin A): ISO PMID:12239094
- Grk2 (G protein-coupled receptor kinase 2): ISO PMID:15637145
- Grk3 (G protein-coupled receptor kinase 3): ISO PMID:15637145
- Grk4 (G protein-coupled receptor kinase 4): ISO PMID:15637145
- Rgs12 (regulator of G-protein signaling 12): ISO PMID:12239094
- Rgs2 (regulator of G-protein signaling 2): ISO PMID:12239094
- Rgs4 (regulator of G-protein signaling 4): ISO PMID:12239094
- Rgs5 (regulator of G-protein signaling 5): ISO PMID:21393447
- Rhoa (ras homolog family member A): ISO PMID:12239094

Identifier: PW:0001141
Parent terms: is a calcium/calcium-mediated signaling pathway
